Cell type: Vascular endothelial cell, Synovium
Species: Homo sapiens
Database: CellMarker 2.0
Cell Ontology: CL:0002139
Papers: Notch signalling drives synovial fibroblast identity and arthritis pathology. Nature 2020 (PMID 32499639)
Tissue: Synovium
Condition: normal

Marker genes (2):
- CD34 (CD34 molecule): experiment (PMID 32499639)
- VWF (von Willebrand factor): experiment (PMID 32499639)
